GO term: UMP salvage
Species: Xenopus laevis
Database: Gene Ontology annotations
Description: Any process which produces UMP, uridine monophosphate, from derivatives of it (e.g. cytidine, uridine, cytosine) without de novo synthesis.
Identifier: GO:0044206
Synonyms: UMP biosynthesis via nucleoside salvage pathway; UMP biosynthetic process via nucleoside salvage pathway
Parent terms: is a UMP biosynthetic process; is a pyrimidine ribonucleotide salvage
Aspect: biological process
Evidence codes: IEA electronic annotation; ISS sequence or structural similarity

Genes annotated directly (1):
- uck1.S (uridine-cytidine kinase 1 S homeolog): acts upstream of or within, ISS; IEA

Genes annotated directly: acts upstream of or within, IEA (7):
uckl1.L, uck2.L, upp1.L, uckl1b.S, upp2.L, upp2.S, uck2.S
